# PBX2 (PBX homeobox 2)

Organism: Homo sapiens
Source: ChEA3 tissue library, lymphatic
Content: genes co-expressed with the factor in samples of this tissue

Co-expressed genes (300):
MTA1, ATXN7L3, CTDNEP1, EHMT2, SH2B1, SRSF9, PABPN1, MSL1, PELP1, BAG6, U2AF2, AKAP17A, ZC3H18, UBP1, HNRNPD, RCC2, RING1, FBRS, AHSA2P, PLEKHO1, SART1, TRIM41, YPEL3, SFPQ, NFATC2IP,
PABPC4, LSM14B, CACTIN, CARMIL2, AKAP8L, PLEKHM2, PATZ1, RBM38, TNPO2, SAMD1, FBXL19, SNRNP70, RASA4, CDK11B, SETD1A, GSK3A, DCAF8, PRPF19, ATXN2L, ACIN1, SF3A2, ARHGDIA, FIZ1, RBM5, ZNF316,
RBM6, HNRNPUL2, SMARCD1, CHMP4B, TAF4, BTBD2, HNRNPU, ZNF589, TRAPPC14, PPP2R3B, AKT1, TCF3, MEN1, SEPTIN9, SRRT, AGER, UBQLN4, TAF15, CD27, VARS2, CLK2, TIAL1, TMEM259, MINK1, CPSF7,
GTPBP6, INTS3, CROCC, EHBP1L1, ATP13A1, IFNGR2, CSNK1E, NPIPA1, PRRC2A, ZNF598, ENTR1, KHSRP, MT-CO1, AKT2, RP11-488L18.4, UPF1, RXRB, TSC22D4, GIGYF1, RP11-206L10.2, HNRNPL, INO80E, TSPAN33, CTSZ, SYMPK,
RASA4B, ZBTB12, PHF23, SLC35E2B, PHF10, DDX51, COTL1, TATDN2, SMARCD2, DCAF15, FBXO46, RNF220, RPL23AP42, NAB2, SRSF6, FBRSL1, ERCC5, SGSM2, CLCN7, SAFB2, INPPL1, ARHGEF2, REXO1, PRR14, OGFR,
CNOT11, RAP2C, SH3BP1, FBH1, USF2, PAXBP1, AGAP6, MDC1, SLC12A9, FRS3, ZBTB18, UBE2Z, HNRNPH1, CTB-50L17.10, KMT2B, CSNK1G2, ZSWIM9, ASXL1, MSH5-SAPCD1, HNRNPUL1, KHDRBS1, SIT1, SURF6, EDC4, TEPSIN,
STAT6, FUS, QSOX2, CARM1, ABHD17A, TRIM56, MYPOP, DDX42, RABL6, MT-CO2, MAPK8IP3, BLNK, PCBP4, SLC25A29, EEF1D, CTBP1, GNB1, ZMIZ2, PMS2CL, WDR81, PHRF1, CCDC88B, H1-10, SSRP1, SEMA7A,
ZNF444, HNRNPA3, RBBP6, TEX261, PIK3R2, REPIN1, ENSA, RRN3P1, ZNF580, DLG4, SUZ12, CBLN3, NFKB2, MLLT6, SCAF1, PPP1R9B, D2HGDH, ZCCHC3, ZBED3, HIRA, MBD6, SH3BP5, TOP1, FAM90A1, TARDBP,
CDK5RAP3, PLEKHG2, FCRL3, GTPBP2, CCNL2, RGL2, INTS1, RASSF4, TACC3, CSAD, MZB1, ZBTB22, MARK3, TAF1C, PSPC1, DEXI, RUFY1, UBE2Q1, PLEKHA2, APBB1IP, RP11-56M3.1, CRAMP1, PCMTD2, HDAC7, USF1,
KCTD2, DVL3, MTMR1, HNRNPA0, FBXO41, RUSF1, STK11, RP1-228P16.1, AGAP4, ZDHHC8, EIF2AK1, MAP2K2, RPL6, CLSTN1, KDM4B, MT-ND4, ILF3, CDV3, CARS2, MAX, CTA-963H5.5, RP11-1212A22.4, CARD11, THAP12, ZMAT1,
ZSWIM8, ING5, RP4-669L17.8, CHST2, GSDMB, GLYR1, TOMM40, UBE2O, LRCH4, RPS7, NSUN5P1, GNAI2, ZNF395, EEIG1, CD68, SENP3, ZNF777, PAN2, MRGBP, HSF1, SYNGAP1, DYNLL2, LBH, ARHGEF1, AFG3L1P,
ZNF710, RBM17, RP11-514P8.6, ZNF532, RAB35, PCED1A, PCGF3, TNFRSF14, SPINDOC, MNT, TNK2, TRIR, CH507-9B2.9, PPP2R5B, RCC1L, PGBDF, WASHC2C, PPP3R1, AC004985.12, HEXIM1, HNRNPAB, SPDYE17, CDK3, RP11-141C7.3, FAM193B
